Set: Increased Lymphocyte Cell Number (MP:0005013)
Species: Mus musculus
Database: Enrichr library KOMP2 Mouse Phenotypes 2022
Set type: genes associated with a phenotype
Resource: https://www.mousephenotype.org/

Genes (76):
Abcb4, Alg1, Amdhd1, Bnc1, Aspscr1, Atl2, Avp, Bbs5, Bcl2l11, Bdp1, C8a, Card11, Cdc7, Ckb, Clock, Cpa1, Cps1, Csf3, Cxcl13, Cxcl9, Cxcr4, Dennd5b, Dll1, Dtnbp1, Egr1,
Epg5, Etaa1, Ewsr1, Fbxo38, Fndc3a, Fstl1, Fzd1, Gfi1b, Glra2, Gp6, Hcrt, Hnrnph1, Hnrnpr, Iqgap1, Lamp1, Lgr6, Lhcgr, Lpin3, Lta, Lypd2, Mamld1, Mboat7, Mgrn1, Nedd4, Pfkfb2,
Ppp1r14a, Rexo2, Ric8b, Rnase11, Rspo1, Ryk, Scarb2, Setd3, Stat1, Stim1, Stx11, Sun1, Susd6, Synj1, Tbkbp1, Tmem100, Tnfrsf1a, Tst, Ttc28, Txlna, Ube2b, Ube3c, Uhrf2, Usp32, Ywhaz,
Zswim1
